Organism: Homo sapiens
Source: DisGeNET, curated associations
Class: Neoplastic Process

Associated genes (4):
- SH2D1A (SH2 domain containing 1A): score 0.52; CTD, GENOMICS_ENGLAND; 1 papers
- IFNG (interferon gamma): score 0.32; CTD; 1 papers
- XIAP (X-linked inhibitor of apoptosis): score 0.31; CTD; 0 papers
- IL17A (interleukin 17A): score 0.30; CTD; 1 papers

Disease: Lymphoproliferative Disorders
UMLS: C0024314
